WD40-repeat-containing domain
Saccharomyces cerevisiae, YeastEnrichr library InterPro Domains 2019

Set type: genes whose proteins contain a domain or belong to a family

Genes (83):
- AIP1 (Aip1p)
- AMA1 (Ama1p)
- ASC1 (40S ribosomal protein RACK1 ASC1)
- ATG18 (phosphoinositide binding protein ATG18)
- BPH1 (Bph1p)
- BUB3 (Bub3p)
- CAC2 (Cac2p)
- CAF4 (Caf4p)
- CDC20 (ubiquitin-protein transferase activating protein CDC20)
- CDC4 (SCF ubiquitin ligase complex subunit CDC4)
- CDC40 (Cdc40p)
- CDH1 (Cdh1p)
- CIA1 (iron-sulfur cluster assembly protein CIA1)
- CMR1 (Cmr1p)
- COP1 (coatomer subunit alpha)
- CRN1 (coronin)
- DGR2 (Dgr2p)
- DIP2 (snoRNA-binding rRNA-processing protein DIP2)
- DOA1 (Doa1p)
- DUG2 (glutamine amidotransferase subunit DUG2)
- ELP2 (Elongator subunit ELP2)
- ENP2 (ribosome biosynthesis protein ENP2)
- ERB1 (ribosome biogenesis protein ERB1)
- GID7 (glucose-induced degradation complex subunit GID7)
- GLE2 (RNA export factor GLE2)
- HAT2 (Hat2p)
- HIR1 (Hir1p)
- HIR2 (Hir2p)
- IPI3 (chromatin-binding/pre-rRNA-processing protein IPI3)
- KOG1 (ubiquitin-binding TORC1 subunit KOG1)
- LST8 (TOR complex subunit LST8)
- MAK11 (Mak11p)
- MDV1 (Mdv1p)
- MET30 (ubiquitin-binding SDF ubiquitin ligase complex subunit MET30)
- MSI1 (Msi1p)
- MTC5 (Mtc5p)
- NAN1 (Nan1p)
- PAC1 (Pac1p)
- PAC11 (dynein intermediate chain)
- PEX7 (Pex7p)
- PFS2 (cleavage polyadenylation factor subunit PFS2)
- PRP4 (U4/U6-U5 snRNP complex subunit PRP4)
- PRP46 (mRNA splicing protein PRP46)
- PWP1 (rRNA-processing protein PWP1)
- PWP2 (snoRNA-binding rRNA-processing protein PWP2)
- RAD28 (Rad28p)
- RPN14 (Rpn14p)
- RRB1 (ribosome biosynthesis protein RRB1)
- RRP9 (ribosomal RNA-processing protein RRP9)
- RRT13 (Rrt13p)
- RSA4 (Rsa4p)
- RTC1 (Rtc1p)
- RTT10 (tRNA (34-2'-O)-methyltransferase regulator RTT10)
- SEC13 (GTPase-activating protein SEC13)
- SEC27 (coatomer subunit beta')
- SEC31 (Sec31p)
- SED4 (GTPase-activating protein SED4)
- SEH1 (Seh1p)
- SIF2 (Sif2p)
- SKI8 (SKI complex subunit WD repeat protein SKI8)
- SOF1 (rRNA-processing protein SOF1)
- SPT8 (SAGA complex subunit SPT8)
- SQT1 (Sqt1p)
- SRO77 (putative Rab GTPase-binding protein SRO77)
- STE4 (G protein subunit beta)
- SWD1 (COMPASS subunit protein SWD1)
- SWD2 (WD-repeat containing protein SWD2)
- SWD3 (Swd3p)
- TAF5 (chromatin modification protein)
- TEX1 (Tex1p)
- TIF34 (translation initiation factor eIF3 subunit i)
- TRM82 (Trm82p)
- TUP1 (chromatin-silencing transcriptional regulator TUP1)
- UTP13 (U3 snoRNA-associated protein UTP13)
- UTP15 (snoRNA-binding rRNA-processing protein UTP15)
- UTP18 (Utp18p)
- UTP21 (rRNA-processing protein UTP21)
- UTP4 (small subunit rRNA maturation protein UTP4)
- UTP7 (Utp7p)
- VPS15 (ubiquitin-binding serine/threonine protein kinase VPS15)
- WTM1 (transcriptional modulator)
- WTM2 (transcriptional modulator)
- YTM1 (Ytm1p)
